# WP75 Toll Like Receptor signaling

Organism: Homo sapiens
Source: miEAA, miRWalk Pathways mature

microRNAs (138):
- hsa-miR-1226-5p
- hsa-miR-376a-3p
- hsa-miR-214-3p
- hsa-miR-204-5p
- hsa-miR-195-5p
- hsa-miR-335-5p
- hsa-miR-19b-3p
- hsa-miR-423-5p
- hsa-miR-143-3p
- hsa-miR-365a-3p
- hsa-miR-302a-3p
- hsa-miR-21-5p
- hsa-miR-423-3p
- hsa-miR-92b-3p
- hsa-miR-146a-5p
- hsa-miR-146b-5p
- hsa-miR-25-3p
- hsa-miR-346
- hsa-miR-18a-3p
- hsa-miR-484
- hsa-miR-27a-3p
- hsa-miR-199a-5p
- hsa-miR-320a-3p
- hsa-miR-299-5p
- hsa-miR-877-3p
- hsa-miR-302b-3p
- hsa-miR-23b-3p
- hsa-miR-193b-3p
- hsa-miR-151a-3p
- hsa-miR-26b-5p
- hsa-miR-105-5p
- hsa-miR-185-5p
- hsa-miR-128-3p
- hsa-let-7i-5p
- hsa-miR-192-5p
- hsa-miR-106b-5p
- hsa-miR-125b-5p
- hsa-miR-145-5p
- hsa-miR-181a-5p
- hsa-miR-33a-5p
- hsa-miR-16-5p
- hsa-miR-186-5p
- hsa-miR-615-3p
- hsa-miR-331-3p
- hsa-miR-26a-5p
- hsa-miR-122-5p
- hsa-miR-22-3p
- hsa-miR-203a-3p
- hsa-let-7i
- hsa-let-7a-5p
- hsa-miR-29c-3p
- hsa-miR-30c-5p
- hsa-miR-93-3p
- hsa-miR-483-5p
- hsa-let-7f-5p
- hsa-miR-103a-3p
- hsa-miR-215-5p
- hsa-miR-766-3p
- hsa-miR-302c-3p
- hsa-miR-124-3p
- hsa-miR-30a-5p
- hsa-miR-10a-5p
- hsa-miR-29b-3p
- hsa-miR-296-5p
- hsa-miR-877-5p
- hsa-miR-196a-5p
- hsa-miR-19a-3p
- hsa-miR-20a-5p
- hsa-miR-744-5p
- hsa-miR-30e-3p
- hsa-miR-155-5p
- hsa-miR-98-5p
- hsa-miR-9-5p
- hsa-miR-15a-5p
- hsa-miR-324-5p
- hsa-miR-210-3p
- hsa-miR-149-5p
- hsa-miR-126-3p
- hsa-miR-149-3p
- hsa-miR-486-5p
- hsa-miR-139-5p
- hsa-miR-30d-5p
- hsa-miR-320b
- hsa-miR-141-3p
- hsa-miR-652-3p
- hsa-miR-10b-5p
- hsa-miR-224-5p
- hsa-miR-375-3p
- hsa-miR-130b-3p
- hsa-miR-708-5p
- hsa-miR-96-5p
- hsa-miR-125a-5p
- hsa-miR-200a-3p
- hsa-miR-34a-5p
- hsa-miR-222-3p
- hsa-miR-221-3p
- hsa-let-7b-5p
- hsa-miR-17-5p
- hsa-miR-92a-3p
- hsa-miR-421
- hsa-miR-148b-3p
- hsa-miR-370-3p
- hsa-miR-133a-3p
- hsa-miR-218-5p
- hsa-miR-7-5p
- hsa-miR-19b-1-5p
- hsa-miR-1-3p
- hsa-miR-1296-5p
- hsa-miR-15b-5p
- hsa-miR-93-5p
- hsa-miR-200c-3p
- hsa-miR-24-3p
- hsa-miR-28-5p
- hsa-miR-29a-3p
- hsa-miR-451a
- hsa-miR-425-5p
- hsa-miR-27b-3p
- hsa-miR-1226-3p
- hsa-miR-296-3p
- hsa-miR-519d-3p
- hsa-miR-184
- hsa-miR-30e-5p
- hsa-miR-769-5p
- hsa-miR-424-5p
- hsa-miR-140-3p
- hsa-miR-497-5p
- hsa-miR-374b-5p
- hsa-miR-142-3p
- hsa-miR-223-3p
- hsa-miR-342-3p
- hsa-miR-101-3p
- hsa-miR-373-3p
- hsa-miR-194-5p
- hsa-miR-330-5p
- hsa-miR-328-3p
- hsa-miR-132-3p
- hsa-miR-199a-3p
- hsa-miR-302d-3p
